mmu-miR-432
Mus musculus, DIANA-TarBase v9

Targets supported by HITS-CLIP (10):
- Arid2 (AT-rich interaction domain 2)
- Cecr2 (CECR2, histone acetyl-lysine reader)
- Desi2 (desumoylating isopeptidase 2)
- Eef1g (eukaryotic translation elongation factor 1 gamma)
- Golph3 (golgi phosphoprotein 3)
- Grsf1 (G-rich RNA sequence binding factor 1)
- Klhl2 (kelch-like 2, Mayven)
- Lbr (lamin B receptor)
- Pum2 (pumilio RNA-binding family member 2)
- Ubr2 (ubiquitin protein ligase E3 component n-recognin 2)
